Factor: ZEB2 (zinc finger E-box binding homeobox 2) (part 1 of 3)
Species: Homo sapiens
Database: GTRD 20.06
Method: at least one ChIP-seq meta-cluster of the factor in the promoter, -1000 to +100 bp from the transcription start site

Bound genes (7107):
AL160291.1, ZNF221, PM20D2, PPM1F, ANGPTL6, EED, PHLPP1, FANCL, UTP15, MIB2, SACK1A, RNF220, ZNF860, ENSG00000267120, FBXL19-AS1, NAMPT-AS1, CREB3L3, CUL4A, AP1S1, TACC1, SH2B1, WWC2-AS2, HTATSF1, DRG2, MAST1,
SERP1, CHSY1, LMF2, HAGH, PAK2, DPY19L3, TNFRSF19, SEMA6D, CDK5RAP2, PITHD1, NPL, TADA1, AKAP10, ENSG00000142539, HNF4A-AS1, NKIRAS1, GTF3C3, MAFG, UPK1B, PPP1R11, AC026691.1, ENSG00000248101, DDX55, NOC3L, RFX7,
ENSG00000231160, CAPNS1, SNX29P2, BAG3, NDUFS7, PTPN6, RN7SL36P, SSU72-AS1, GCK, AP001107.3, ANKRD34A, ENSG00000224441, PINX1, FGF21, AC079305.1, RNA5SP146, VPS33B-DT, ZNF286B, SLC25A19, ZNF607, FBH1, STX1A, ENSG00000198948, NSUN5P2, CWF19L1,
CFAP43, SPOCD1, GFRA3, KCNB1, RALB, SNAP29, AP000692.2, RBFOX2, COMMD8, CFAP206, TMEM116, MSANTD3, AL031600.2, EIF4E, ING4, LINC01775, HAUS5, LOC124904411, CEACAM7, GANC, ARG2, PPP1R37, RPS6KB2, LOC124902076, TMEM14A,
AC002310.2, SSR4, CDKN2B-AS1, EMC3, ENSG00000176912, ZNF17, LYSMD1, TMEM33, ELL2, SLC25A1, AC244453.2, TMTC1, TELO2, RBM17, BDP1, MRPL3, STK11IP, OCIAD2, MED18, SLC25A6, POLD1, CXXC5, AP001437.1, FBXW8, ENSG00000225511,
PARN, LMNTD2, ARHGAP10, PTK2B, GTF2H4, SEPTIN7P13, MIR1273C, FAM234A, MAP1LC3B2, ENSG00000233203, ENOX2, TBC1D19, SMPD3, SLC2A1, SLC67A1, SNTA1, RNVU1-3, BMS1P4, EIF2B2, LINC01484, SEMA5B, NBPF15, ENSG00000260483, EXOC6B, TSPAN10,
POLD3, RPS3, GSK3A, PTMA, NUP133, SNRPD3, MIR5008, DENND4C, ENSG00000256861, BNIP3L, H3P42, EPHA1, ENTR1, BPHL, GTF3A, FIS1, AL451085.1, HACE1, LMO7, ITFG2-AS1, ZNF621, ANGPTL4, ESRP2, GEMIN8, TIMM10B,
MYO18B, MST1, KIAA1143, ZMYND10, OTUB2, SEC22B, VARS1, ZNF148, KCTD1, FKBP2, SOD2, NSA2, AGGF1, MAEA, ACACB, ENSG00000255507, ENSG00000120341, CC2D2A, AL034428.1, ENSG00000272894, VARS2, LOC124905013, AATF, ENSG00000245910, IFFO2,
AP4B1, BIN1, FZD2, GGTA1, MAP4, LAMTOR4, ATP8B2, PCSK2, PGM3, ENSG00000226212, WDR53, CFAP418, IGF2BP3, HSPA13, VPS37A, LINC02321, PPP1R12C, RPL6, PSMC3, PRKCSH, DNM1L, ASXL1, ENSG00000256566, MSMP, MDH1,
TIAL1, SCARNA2, KLF7, HTRA2, MPPE1, GSDMD, CPVL, CTTNBP2, MYO5C, PPP1R14B, ALYREF, POLR3D, SWSAP1, IFT56, PLPP6, MGAT5B, NAV2, UTP6, RNU6-889P, IER5L, RALGDS, LINC01132, PLXNB3, MKRN3, ENSG00000253669,
KRT17, RNF145, VAC14, ENSG00000267179, SYT17, RIDA, MIR548AL, ZNF511, DST, RAB7A, LOC101927468, AC022509.4, MCTP1, NUP37, MAP2K2, PLEKHB1, RNVU1-4, P3H2, SAMD11, WDR24, MAP1S, CLPP, MIB1, AZGP1P1, BPNT1,
HDAC4-AS1, POLI, NCLN, ENSG00000242147, GIHCG, STAG3L4, ENSG00000231188, UBAC1, AIMP2, TNS1, ITPRIP, ZSCAN5A-AS1, CMBL, LINC02862, AC073842.2, MHENCR, ETS2, COA1, EOLA1, RRP9, NCAPG2, SVIL-AS1, CLSTN3, LOC105373496, UQCC4,
TP53INP2, HMBS, ENSG00000235189, TMEM168, NDUFAB1, CACNB2, HACD2, ICA1, DDX19B, TRIM39, AC067930.1, CLIC3, AL161772.1, C19orf44, PSMC5, NUP85, SNRNP35, GUCA1A, CISD3, GSDMB, MKLN1, IFT46, SYNE2, ENSG00000182057, ZNF529-AS1,
MYO18A, AC007405.3, DNM2, GALNTL5, AP000347.2, ZMYM2, LUCAT1, PNKP, ARHGEF26, RAD1, SRRD, TLCD2, RBBP5, KCNQ2, TRIM47, CRTC1, CNOT12, COMMD3-BMI1, STOX1, EME2, PAXBP1-AS1, ENSG00000279005, ENSG00000275645, RN7SL719P, GALK2,
PMS2P4, GEMIN2, DDC-AS1, STAU1, FBXO28, LOC105371856, PTGDS, ENSG00000226133, ENSG00000259242, PTCD1, IFT52, CDC42BPG, ACAT2, TYW1, ENSG00000267676, ZC3HC1, GRAMD4, ANXA4, CYB5A, ENSG00000235371, RRN3P1, HAUS6, UBXN6, POLR1C, AC092720.1,
SLBP, UBE2A, PANK1-AS1, HM13-AS1, ZNF385A, SMARCA2, SPRYD3, LOC101927143, SHISA5, CAMSAP2, AL139246.4, TLCD5, FOXP4, KLC3, ECE1, PAAF1, ATXN2L, RNF130, ZDHHC24, MAGEA12, TOGARAM1, NUFIP1, ENSG00000270711, MTOR, DMXL1,
FTO, TMEM259, RABEP2, H2BC13, TSPAN13, ENSG00000233236, DCDC1, CCN2, SLC38A9, PDCD4, KCTD19, ENSG00000130703, KCNC3, NAPSA, SIRPB3P, ENSG00000274430, CEROX1, RNU6-1160P, TCEA2, ST6GALNAC2, IGFL2-AS1, TPRN, TSKU-AS1, AL353651.1, TMEM160,
SUPT5H, MIMS1, AL449423.1, ATP2C1, ENSG00000187172, RUFY3, SPRYD4, ENSG00000260233, ZNF318, XNDC1N, CCL27, COA8, PMS2, GDPD1, CEP350, MIR638, KLF13, PTP4A1, MBTPS2, LZIC, ZNF23, RFC1, TMEM147, WDR18, AC009126.1,
SEH1L, ENSG00000260213, GLIPR1L1, ODR4, AP001619.1, PIGG, ENTPD6, DNHD1, AC073508.3, STAT6, ME2, TYW5, VPS37D, DPM3, TMEM154, LOXL1, RNASEH1-DT, TRAF7, SCFD2, LOC124904701, TCOF1, KIAA0586, PDE4DIPP6, PAFAH1B3, MTF2,
ATP9B, USP7, SLC35B1, LCN15, ST3GAL3, FZD8, GABPA, UBOX5, LINC02615, CREBL2, ANKRD20A5P, ZMIZ1, EIF2AK4, TBC1D30, GSKIP, METTL6, KDM2A, MRPS26, BSG, STK10, RPS25, ENSG00000235159, FLRT3, DTWD1, AC005837.4,
DUT-AS1, PKP3, GOLPH3, DOT1L, LOC124904642, BMAL2, NPFFR2, PCGF3, ENSG00000250222, B4GALT3, ZZZ3, CLUH, ENSG00000250636, TMC4, WWC2-AS1, PTPN2, ABHD12, H4C2, ENSG00000233766, CHIT1, LGI4, NARS1, LINC01270, ZNF428, ZNF10,
RAB11FIP3, ROR1, MAST2, ACTN3, TIMM22, ACAD11, LINC00665, PKMYT1, LIG1, C17orf114, TBL1X, WRN, THAP4, ENSG00000230185, RNVU1-22, CYP1A1, RSRP1, ZCRB1, NCAPH2, RSL24D1, AC126696.1, AC110285.6, PGAP4, SDF4, ENSG00000250061,
MFSD11, MDGA1, CCT6B, NAE1, PNISR, AC078962.3, LARP7, MVK, TBC1D4, MRM2, CA11, SLC30A3, PNRC1, PRR4, AL034397.2, FGFRL1, SPCS2, MYH10, ZNF202, UFL1, MSL1, TSNAX-DISC1, CD55, NRP1, ABHD18,
RASL10A, ENSG00000272677, AL627171.1, MRPL33, CBFA2T2, ACSF2, SIX5, ZSCAN16-AS1, DENND2C, TRIM6-TRIM34, TTPAL, PFKFB3, KIF13A, AC022146.2, RPL7, CDC42SE1, LINC01010, EPB41L1, IMMT, KANK2, FDXACB1, PRPH, LLPH-DT, TLK2, PCDH8,
MCPH1, ENSG00000198106, GMDS-DT, MTRF1, GNS, ENSG00000267452, RRAGA, ADAP2, MRPL58, HDAC7, FENDRR, WDR89, PLK3, ARFGAP3, MAP3K10, ST6GALNAC4, INTS5, KBTBD6-DT, SEC24D, HERPUD2, SLC23A2, B3GALNT2, RNY3P11, COMMD1, DVL1,
KBTBD8, RMDN3, MAMSTR, USP9X, SEMA3B, ENSG00000246250, CHST15, TARBP2, TTC19, IFT38, EFNB2, TMEM106C, CTPS2, SSX2IP, SUCO, FERRY3, SNRPB2, AC068473.5, AKR1A1, NUDCD3, ENSG00000255045, MED15, CLUHP3, ZCCHC24, EHMT1,
SLC45A4, MBD5, CLEC16A, BTN2A2, PHF3, RRS1, DHX16, KCNN3, SLC9A1, IPO7, C11orf68, MARCHF9, GM2A, ULBP1, LRRC59, RNASEK-C17orf49, SCN4B, CLDN6, MATN1, DALRD3, RN7SKP114, MDC1, ZNF213-AS1, KNOP1, RPL7A,
ENSG00000228393, SCARNA13, TYRO3, NDUFB6, NOSIP, JRK, ARL6IP4, SCAMP3, CHMP7, CTB-30L5.1, SULF2, Metazoa_SRP, STARD10, AC099524.1, SMIM26, ZNF56P, CIZ1, VWDE, RNU6-954P, DPP8, SCAF1, JOSD1, SOCS5, S100A16, SLC29A2,
GRAMD1A, UBE2D3, EDC4, TRIM46, LCLAT1, ENSG00000145979, MRPL14, NBPF12, AC113331.1, ENSG00000270761, BCL11B, SPSB3, FLT3, KDM4A, CUTA, B3GALT9, ENSG00000225173, DLGAP1-AS6, IFITM2, SH3BP5L, ENSG00000272438, EPB41, ATL1, KDM7A, DNAJB4,
NDUFB3, NKIRAS2, CEP290, C11orf21, ZBED6, UQCR10, FAM184A, DISP3, GCH1, AC009133.4, VPS4B, HOMER2, GAPDH, NPHP4, DDIAS, EMP3, TMEM68, CYRIB, VAMP8, HES1, POPDC2, PRKACA, PPP1R3F, PANK4, RAB37,
NOXA1, WASHC2FP, SEPTIN6, RBIS, EMC4, CARD14, MSANTD2-AS1, APBA3, PRPS2, AC004381.1, GTF2B, TBC1D8-AS1, GAD1, ZNF225-AS1, HEATR5A-DT, ENSG00000270177, LINC02453, NDUFA6-DT, TGFB3, U2SURP-AS1, ENSG00000273015, RIMBP3, TSLP, CHPT1, MORF4L1,
RPL8, SPRED2, PRRG2, GFI1B, KCNIP2, SIGLEC15, ZFP62, NCAPG, SLC2A8, CRYAB, HEXA, GGT7, FIRRE, GRK1, NCAPH, AC012306.2, ZNF613, TMEM50A, AC093249.2, HDDC2, NFKBIB, RNU6-707P, PTPN11, ENSG00000253320, RNF6,
RMND1, PPP2R2D, SYVN1, ENSG00000186184, CDCA3, IL17RD, ENSG00000259059, SLC37A4, ZNF624, MRPS7, PIM3, TAF11, ENSG00000260923, FAM167A, KAT2B, SERPINF1, TLCD4, POC1A, AC074050.2, SCN8A, TNPO2, TESMIN, ZNF584, SMARCD3, NUDCD1,
TAC1, YIPF5, LMO4, ENSG00000235911, SATB1, RPL10A, LYSET, RNF43, NUFIP2, TRPM6, MCM9, PAXIP1, LRRC52-AS1, TBC1D2, ERMARD, LRP5, CDR2, RALGAPA1, GRK4, TMEM30A-DT, BRWD1, SMG7, ENSG00000216523, LINC01293, AL356488.2,
MCPH1-DT, ANPEP, RAC1, JADE1, R3HCC1, PLCXD1, NLGN1, LHFPL5, AL357033.3, SIRT6, ENSG00000232508, ENSG00000223508, ZSWIM7, SLC12A2-DT, GTF2IP12, AHCYL2, MIR4665, BCAT2, FBXO3, BRI3BP, WRAP73, SHB, IGSF1, AL359878.1, TMEM214,
NFIX, BIRC5, BDKRB2, LEMD2, ZFYVE28, LINC01347, EPHX1, ENSG00000283619, LNCATV, COMMD9, PIK3R1, PBX1, NKPD1, ENSG00000254427, UQCR11, RAMACL, LSM5, MRTFA, DLX2, GLDC, AC135048.3, MYEOV, NELFE, BMAL1, ENSG00000279781,
TRGV5, UBE2D1, R3HDM1, SNHG32, STMN3, AC124276.1, MORN4, GLI3, LRFN4, AUP1, TPO, ANAPC11, SUV39H1, RN7SL2, MARCHF6, TMCC3, PTPRJ, TNFAIP2, GINS2, ZNF566-AS1, GPALPP1, AL512604.3, POLR2C, CITED1, RAB5C,
CSMD1, ELFN1-AS1, PLXDC1, ENSG00000280139, ENSG00000250770, ENSG00000215838, HID1, AC108448.1, MPI, TCFL5, UBQLN4, UPP2, CYB5B, LCMT1-AS1, DPY19L1, KIF20B, TOX4, LOC105372705, SLC27A3, DPP3, KLRK1, TUBB2B, LHX2, KCNH2, PLEKHG5,
XPNPEP3, AMN1, ZNF721, TLCD3B, ENSG00000228791, ENSG00000267750, UNC45A, ABHD6, AL137856.1, RGPD8, ENSG00000279744, MBNL1, PNKD, RSPH3, LINC01569, GGNBP2, CXXC1, BMS1P4-AGAP5, ENO3, PPP1R14C, ENSG00000275121, RAD51AP1, CAV2, NFATC4, L3MBTL1,
FAR2P2, BATF3, UBE2G1, PTPN12, DIMT1, CDKN2A, PPP2R3C, AC000120.1, RPS2P37, AHDC1, CNTN2, C11orf24, RNU6ATAC34P, U2AF1L4, B3GALT6, BOD1, PET117, FBXO15, HINT2, DHRS7B, ENSG00000261832, TMEM59, RFFL, AL161421.1, CFAP61,
FASTKD5, ENSG00000230526, PET100, DOC2A, ENSG00000176124, ABCF1, GAPDHP22, SIRAL2, ANKHD1, MZF1, AC026803.2, DDX47, MAP7-AS1, GPC4, CELA2A, ODAD3, UFC1, RPL18A, ANKRD11, ENSG00000256825, B3GAT3, ITPKA, LINC00540, ENSG00000280247, CHRNE,
C22orf46P, RGMB-AS1, ZFAS1, AL096814.1, LMBRD2, ENSG00000226803, MAP4K1-AS1, FHIT, NDUFA8P1, PLEKHM1, UVRAG, RTN1, ENSG00000273106, AHNAK, PDE8A, DNAJB2, AKT3, ACAD9, MIR3180-5, CAMKK2, ZFP69, MS4A3, SKP2, PURB, WDR36,
ENSG00000217746, MPHOSPH10, ERCC6L2, FDX1, SUPT7L, DEDD2, LAMP1, PSMA2, CISD2, PRR29-AS1, SLC4A11, SLC38A1, AC073957.1, LYNX1, LOC105376944, MDP1, SRD5A3-AS1, ACY1, USP30, ENSG00000253483, SH3TC1, IQGAP2, EHD1, HSCB, LDHA,
AC068418.1, LINC01336, GFOD3P, TOR2A, MYO1F, ENSG00000280530, SUPV3L1, NABP2, HACD1, BBS9, PSME1, ARHGEF10, JMJD6, INHBE, LIN9, GXYLT1, FAM13B, EIF3L, ADGRE5, AC019254.1, DHX8, UBE2O, LIN37, CEP250, SRFBP1,
MACO1, PTPN21, AP001267.4, ANAPC16, TMEM25, TSNAX-DT, SPEF1, TFDP1, NUCB1, SNX11, ENSG00000243024, NHLRC2, MYO3B-AS1, SPRR2D, ENSG00000255073, ZNF75D, EXOC4, ENSG00000219329, GMPS, AC008686.1, CCNT1, HAUS4, MFSD6, DHX30, ZNF37BP,
TAGLN2, KANSL1, IDH1-AS1, ATAD3B, PTH1R, TJP3, ZNF540, AC104564.3, IRF2, ENSG00000250264, AC104695.4, ZNF689, TOP1MT, PGM2L1, PNCK, ENSG00000244036, PARD3B, AC008572.1, TRIM2, PPM1H, GPBP1, SAR1B, CRYZL1, LINC02777, RNA5SP82,
ENSG00000260806, ENSG00000266604, ATP6V0A1, LAMB3, IFT88, GSTO2, AC005342.2, FRAS1, SLC25A13, IRF6, LOC317727, KMT2B, GAS5, ZSWIM8, LRG1, AP001160.3, ENC1, CDC40, LINC01600, ENSG00000227706, NAA15, CUX1, ITGB7, STYK1, KCNC4-DT,
PTK6, TRIM5, USP19, PLXNA1, NSFL1C, PYURF, GMDS, ZBED5, ENSG00000225760, FANK1-AS1, CAP2, GLIS2, CCDC9, TMEM131, EBP, INCENP, SLC48A1, ENTPD8, ENSG00000262302, JMY, GREP1, ENSG00000229140, SURF1, NDUFS3, CLN6,
MBLAC2, U47924.1, RABGAP1, BICD1, DLG5, CLN8-AS1, PHAF1, POLR3B, AP001180.2, ENSG00000234690, MEF2A, ENSG00000272459, ENSG00000214145, RNF20, MAPK12, CELSR3, LMNB1, ENSG00000258529, TMEM39A, AC016027.1, LRP6, RIF1, AP001412.1, ENSG00000280414, USP39,
NRBP1, TMEM242, LTBP1, ALDH5A1, CALM2, AC007250.1, ENSG00000283352, PPP2R5B, LOC100505942, DNAJB13, UTP3, FAM185A, EMB, ADAMTS1, MRPL21, ENSG00000257512, DAPK1, GUSBP11, PRSS16, ENSG00000269307, SOCS4, TXNL4A, NUTM2A-AS1, BUB1B, CTSH,
WFDC21P, DUSP14, MCFD2, COPS7B, RNF11, SEC14L5, PDE4A, USE1, TRAPPC2, NRXN2, MIR5091, MEX3D, CYTH1, MRPL47, BEST1, REXO2, ENSG00000224043, PTPRH, FTCD, SNX1, LDB3, LUC7L, LPCAT4, ENSG00000258790, MEF2C,
PGP, AC012615.4, PSMB1, LNX1, LOC388282, NCBP2L, RBPMS-AS1, TRIM37, TXLNB, RBM15, AAMP, ZNF704, KRTAP2-4, UVSSA, NUCB1-AS1, ANKHD1-EIF4EBP3, C10orf143, TYMS, IL17C, SLFN12, NCOA3, ENSG00000163156, AL157400.5, RPS6KL1, TFE3,
TNFRSF21, KBTBD6, HOXD11, ADSS1, DNAAF3, PLAAT3, RABGGTA, MYL12-AS1, SLC33A2, CREB1, SLC39A11, PABPN1, ZNF391, BRAT1, SMYD2, PTGES3L, PPFIA3, PGCKA1, ERMAP, ZNF646, MAP3K6, LOC105372480, IFT74, TSLIG2, ZMIZ1-AS1,
MYCL, SND1, ZNF319, ENSG00000169084, ACTB, SALL2, DOCK7-DT, ARHGEF17-AS1, DNAJC4, RNU7-124P, AXL, EXPH5, SGSM1, SMG8, TCTN3, FAM135A, TFPT, ESCO2, PLA2G4C, CBX4, RBBP4, LINC02756, LURAP1L-AS1, ATP13A1, MRPL10,
ALKBH3, SCRIB, GTF2E1, AC135050.5, FBXW7, RNF214, DENND11, TXNIP, TMBIM6, CTNNA2, POU2F1, ENSG00000231441, DERL1, SMU1, TRAPPC9, GLUD1P3, TUT1, ENSG00000237978, POGLUT3, AL669970.2, PLCD1, HERPUD1, ENSG00000249540, RCOR1, GLOD5,
GZF1, AC005944.1, SOWAHA, MISO1, RTN4R, NECAB2, RGL3, CCNF, TMEM37, PTPA, BRIP1, DHCR7-DT, AL355472.2, DLG3, NT5C3B, AC142472.1, EXD1, SMIM19, NCOA6, ANKS1A, SNX25, LOC284788, NONO, SH3RF2, ST20-MTHFS,
ENSG00000269961, ZFP36L1, RACK1, ACAD10, ZDHHC14, AC140725.1, LOC122455340, AL731577.1, RAB21, FBXO34, TRAPPC12, ENSG00000275559, KIF23, RIPK2, ACSF3, COA3, ZDHHC6, ATP5MC1, MTHFD2L, ENKUR, TSC2, P3H4, ADSS2, MIR4500HG, SCG3,
ENSG00000253695, ZNF32, ENSG00000248996, GFM2, NOS3, OTOP2, ALDH9A1, ENSG00000259867, GIPC2, SPNS1, NAB1, GSTO1, MIR4648, HIRA, RPL21P92, NFE2L2, APOL2, MANBAL, PLPBP, CDIP1, INO80E, SMTNL2, KRT18, RHOBTB3, GPR107,
OGDH, GBE1, TDG, TRG-AS1, CAMKK1, LRRC41, ZNF549, CTHRC1, SFN, RABEP1, STRN, AC239799.1, PRKCB, PBX3, FGFR4, ZNF771, ADRA2C, CDCA8, MED22, ALPL, AL033528.2, ZNF84, ARHGAP17, DKC1, RIMOC1,
MYB, DBNDD2, SMARCA4, CRK, SUV39H2, TMEM248, EXOSC1, PRXL2B, SERPINI1, IGHD3-22, SACM1L, TSPAN9, TRDMT1, IPPK, SYCP2, INTS13, ZNF398, ZNF282, RNU2-17P, ZFP90, TSPAN33, CD101-AS1, RNU2-52P, KRT5, ARF3,
INSIG2, C19orf38, STRBP, FAM227B, GFY, RGMA, Z94721.1, ZNF358, PRPSAP2, TOMM40L, RNU11, C1orf174, ENSG00000171570, GATB, PRMT2IP, TBK1, CDC42SE2, XPO6, RNASEH2A, GPR146, AL683813.1, EZR-AS1, TLE1, LRRC8E, HES4,
ENSG00000275294, STON2, RALBP1, ITGA8, PACSIN1, VSNL1, ABCG1, ISY1-RAB43, FUZ, COA5, ENSG00000267370, STX18, PDGFA, SNORD42B, SERGEF, BACE2, LMNA, PCBP2, FGF1, IZUMO4, RAD51D, UFSP2, ZNF263, CILP, ITM2B,
ENSG00000269476, HAUS5-DT, PAK1, WDFY3, PURG, CCDC163, PRPF40B, C11orf58, TTI2, ANKEF1, ENSG00000261575, CHMP2A, ATG101, ENSG00000228624, ENSG00000268061, DNAJC25, CCDC102B, CFAP410, FSD1, LIFR-AS1, SYDE2, PTPN13, SLC68A1, TMEM87A, SFT2D2,
ENSG00000258665, SLX9, MIR4766, LOC124903031, EEF1A2, LOC124902280, AL512791.1, DLX2-DT, PPP3CA, RAB2B, USP31, FN3K, AL137009.1, MYO5B, STK35, MAF1, TIAM1-AS1, DENND4B, RPP38-DT, CDKN2D, LRRD1, ZBTB18, AC005920.1, BRD7, SEC14L1,
ESAM-AS1, TARS1, ZNF514, VANGL1, USPL1, RNU7-27P, YOD1, ITSN2, FLCN, ZNF790, ALKBH2, POGLUT2, MATCAP2, ZER1, TMC8, AL023806.1, CCDC74B, NOP14, GRAMD1B, GLG1, PFKFB3-AS1, RPL23A, DPY19L4, CCNE1, CIC,
TRIOBP, CSNK1A1, ENSG00000279601, CT62, GTPBP1, ENSG00000277072, RPS29, DENND2B, TLE2, ORAI3, MOV10, CHCHD2, ENSG00000258101, SFRP1, CNOT6, ATP8B1-AS1, RPP21, TMEM101, NEPRO-AS1, CARD10, ABCB9, MAFK, LYRM2, SBK1, FGF18,
EBAG9, ZFYVE1, SIN3B, GOLT1A, ARHGAP5, LOC102723834, ZNF25, MICALL1, FBXO48, UBL5, ENSG00000279306, BAG6, ARMC5, GID4, MAPK1IP1L, CLP1, ENSG00000279029, CDK19, EXOSC8, CLN8, RABL3, CHSY3, PPP4R1, TMEM161B, PLAU,
ZNF668, PTGS2, TMED1, ENSG00000237945, FLOT1, ZNF892, MRPS30, PIGQ, ALDH1A1, SLC25A37, CBX2, GCA, HSD17B6, TACO1, NT5DC4, KMT5C, AL139286.2, SLC71A2, ENSG00000258311, GAS2, LRRC8A, LOC101927572, MRPS15, TSPEAR-AS1, ATP2B4,
NUS1, CDC16, NMNAT1, NUDT1, CTNS, HSD17B14, DCTPP1, H4C3, TMEM186, AMN1-AS1, SPATA33, NDUFB7, ARHGAP21, RUNX1T1, RCAN1, AP5S1, PUSL1, ROM1, TSC22D1, DPY19L2P3, RGS5, ENSG00000264070, TOP3B, RPP40, EHBP1L1,
SEL1L, IFT70B, PANK1, ZNF419, THTPA, NR1I2, NCBP2AS2, DNM1, DYNLL1, MAGEA8, RANGAP1, FAM86DP, EMX2OS, SIPA1L1, PEX3, COL4A3, PDCD10, ABL2, CDKL1, IDH3A, PDXK, ENSG00000240875, ATXN2, HPS6, LOC124904769,
SREK1IP1, TMTC4, MALAT1, MARCHF8, TTC23L-AS1, SLC60A2, STAG3L3, MGC16275, ENSG00000268869, RPS18, POLR1HASP, C17orf75, AC008641.1, PTPRF, TMEM203, ZNF641, TMEM135, GTPBP8, AC133550.3, CTCFL, ENSG00000260735, AF241728.1, MTRFR, LEPR, LETM1,
TAF1B, PAWRP1, BCL7C, PATZ1, SCLT1, LRRC51, ZC3H4, ZNF736, OARD1, ENSG00000151067, GALM, MBLAC1, AL161640.1, MACF1, H2BC8, CDK5RAP3, MRPS6, BSCL2, APPL2, LINC01145, ZNF396, NADK, CCDC159, RPL31, PON3,
SYNPO2, CMTM4, ENSG00000227755, LRRC37A3, AL133551.1, AC005393.1, WHRN, SF3B6, KLHL26, PRSS8, CACHD1, UGDH-AS1, RANGRF, ENSG00000254275, ENSG00000283549, INTS12, ATG16L1, TPRA1, TBC1D31, RAD54L, Z82244.2, SOCS3, ARMC8, GBA2, FYTTD1,
AC008406.3, CNTNAP2, CPSF7, PIGM, MEX3C, PCGF3-AS1, RAB5IF, KCNJ11, DHX32, PPP3CB-AS1, TOM1, ACTN1, PSTK, TRMO, COMMD3, NDUFAF5, CPOX, LRRC27, DRC8, NDST2, AC110285.5, VRK1, CBLL1, MSH3, SMAD1,
KLHL32, ENTREP3, COMTD1, CEBPG, AC083801.2, AC084211.1, ORMDL2, LRGUK, ARHGAP25, FAM131B, BABAM1, BLCAP, GRAP2, SDR39U1, KCTD2, PNPT1, ENSG00000279271, MCEE, ARID1A, PDK3, ZSCAN20, PXN, CIRBP, MRPS23, GNAI3,
SMAP1, TRIM27, LOC101928924, RNVU1-7, PFKFB2, ENSG00000260007, H2AZ2-DT, CD207, GPR157, ENSG00000254692, SOWAHC, ARID5A, RABGAP1L, TTC1, NMT2, CSNK1D, LOC105370532, JARID2, HS6ST3, FOXJ3, FRMD5, KDM3A, GGA3, FRS3, CSTF2T,
NKAPD1, ZNF331, ENSG00000232947, NORAD, LARS1, POLR1H, PGK1, TAF15, ATP13A4, BARHL1, RNVU1-26, HLA-DQA1, USP6NL-AS1, CENPX, TMEM62, RIGI, AACS, LEKR1, PHB2, NEK7, VAPA, C1orf198, PSCA, HDAC4, CLOCK,
AL645608.1, ARHGAP27, ENSG00000273571, FCSK, AC113398.2, AL022313.2, TMEM181, TMEM219, RPS19BP1, SLC4A3, TNK2, RN7SKP192, ENSG00000273432, ITM2C, CD52, SREBF2, PADI4, ENSG00000280426, AP001893.3, MPND, INVS, FKRP, ZNF155, GALT, LINC02831,
PER1, HEPACAM2, STARD7, ZNF205, MBOAT7, SLCO2A1, MTMR2, HDAC9, SFRP5, GPKOW, SMIM10, SH3GL3, REEP3, ZEB1-AS1, CPED1, ATP5MF, RPLP0, HECW2-AS1, GSR, ENSG00000271888, SEPTIN1, ZFR, SHTN1, ZNF593, PKP2,
ENY2, TNFSF12, ENSG00000260101, ORMDL3, TMEM208, DDR1, MCM7, REST, FAM222B, RPS13, ENSG00000228782, SNX16, ZBTB38, SMCR8, CITED2, YJU2, CASS4, TANGO6, SIRPG-AS1, VIM, ACSBG2, LINC01260, SYBU, NR4A1, MARS1,
FRMD4B, ENSG00000226652, TMEM121B, ENSG00000272562, AC147067.1, EPS8L2, TSLIG3B, ARHGAP1, F11R, CD3D, SH3GLB1, GRB7, CDK6, ALG3, IQGAP1, NDUFV1, ZNF14, ACP5, C2CD5, HSPB2, CEP76, ZNF569, BORCS5, LOC729732, FLT4,
GET4, ZC3H12A, CRLF3, RPS27L, MEX3A, TBP, STAT1, C8orf76, TMEM200C, SNRPB, AGTPBP1, LINC02014, PFKM, STRADB, TMEM258, ATOSA, ENSG00000273129, TDH, MAP3K12, U62317.1, MIR548AW, LOC124905119, PITX1, UCHL5, SLC25A53,
HIRIP3, ERI3, SDAD1P1, TNKS2-DT, NOD1, TTLL12, ARPC5L, JPX, SNRK, SMCO4, OR10S1, PTCH1, ZSCAN12, ARHGAP28, FBL, PSMD12, ENSG00000266929, LINC02210, SCD, Z82214.1, CPEB1, DDX51, MPLKIP, TPGS1, KMT5B,
BRAF, LOC105372295, MIR205HG, ZKSCAN2, LOC124900270, ENSG00000267261, AP001062.2, MICU3, GFAP, MRPS30-DT, ENSG00000250362, AC005280.1, ENSG00000255254, RGCC, PNRC1-DT, MARCHF5, ZNF283, LAMTOR5, RBM8A, PHC2, MED26, CASP9, AL592071.1, NUP155, MEMO1P4,
XTBD1, TRPC4AP, POLA2, ENSG00000229291, BOD1L1, ABCA15P, SFT2D3, ADAT3, GLRX5, S100PBP, C2CD4B, COPS6, EPS15, RN7SL290P, PARP1, ENSG00000280265, LCDR, NICN1, CTSA, ZNF521, VPS51, SCAND1, TIMM8A, MRPL38, TSSC4,
LOC100507250, YARS1, APOLD1, ALOXE3, ENSG00000244879, NOLC1, MAP3K5, SCMH1, CLTB, NDUFAF3, PCYT2, ARAF, GPT2, CCDC110, CENPT, TBL3, PRR14, CEP85L, DIABLO, SP1, LINC00680, PIGL, ACSS2, RPL35AP, MLLT6,
RNU6-55P, S100A2, C12orf75, RNU6-92P, PHRF1, ZRANB3, B3GLCT, RPS20P29, SLC9A8, RPS2P36, TK2, COG3, PRRT3, CRBN, TRIM36, MIR3613, PICK1, ZNF839, PRSS27, ZNF225, RAB1A, GMFB, SSNA1, BEX3, RNPS1,
GUSBP1, ITGB3BP, ESPL1, ORC4, HPD, CTNND1, RNVU1-2, PHETA1, SMG5, RC3H1-DT, ZNF343, AMPH, TMEM161A, MAN1A1, DCLRE1B, ASS1, CD59, LINC01411, ENSG00000276805, AC121761.2, AL137802.2, NDUFC1, ENSG00000281010, TMEM125, CERT1,
C9orf43, NSUN6, ENSG00000261235, LINS1, WWC2, SNHG10, KCTD21, AP000944.1, ENSG00000231471, ENSG00000278982, GPATCH8, EML6, AIFM1, AIDA, C16orf46, CHD2, CCDC175, SECISBP2L, TMEM179B, CCBE1, MOK, SNX2, BAX, VIPAS39, ENSG00000280367,
RFC4, PTGES2-DT, LINC00881, ENSG00000255145, ENSG00000159712, ENSG00000247324, ITCH, SPATS2, RPL34-DT, PDXDC2P-NPIPB14P, LCORL, GABARAPL1, SCRN2, YAF2, ZNF500, CDCA4, SOX8, MAN2A2, RAB11FIP4, BEGAIN, NIPSNAP2, CCM2, NUB1, LPGAT1-AS1, KLHDC3,
PLPP3, DCAF16, ILF3-DT, MIR4530, ENSG00000259404, CCT6A, ZNF530, SEC31A, LINC02722, MORF4L2, TLR6, ENSG00000243193, ZNF786, CTDP1, ENSG00000280403, AC025575.2, ITPR2, DIP2B, ENSG00000267188, CDK9, HECTD4, PARP2, AL358933.1, ENSG00000214439, TAF1A-AS1,
TNS2, RAD18, PSMD11, FKBP10, ZSCAN5A, LOC127814295, ATN1, TNPO3, DNMT1, IPO13, KIF1B, TRAM2-AS1, DDX18, PLEKHA1, ENSG00000254308, CAP1P2, WDTC1, SNORA71E, LINC02366, IFT20, ENSG00000233529, ENSG00000250299, AP000911.1, CLUL1, TRIM67,
SYT7, BRAP, SACK1H, KYAT1, ENSG00000237753, SLC16A1, MTG1, GDF15, STAP2, PDZD8, ENSG00000235408, CCDC174, OSBP2, MCM3, NSD2, HIBCH, STOML1, ENSG00000261459, GLB1L3, CYB561D2, ENSG00000271099, SMPD1, ENSG00000273269, GAL3ST4, ARHGAP4,
AL133343.1, HOOK2, AKR1C3, C17orf58, DCXR, DCAF12, DNAJC9-AS1, AP1S3, ZBTB21, CDK5, MCM3AP-AS1, SLC27A1, RAP1GAP2, MCF2L2, BCAN-AS2, DYSF, CCDC124, PNPLA7, PRKCE, LINC01392, ZNF146, ZCCHC8, CNEP1R1, KBTBD2, LYPD6,
RICTOR, RAB30, ABHD14A-ACY1, RPL32P3, AC073957.2, DUS1L, AC008738.2, IGHD3-10, RASSF8-AS1, ZNF622, SLTM, CREM, LINC00667, SLC4A9, CNOT4, NIPAL1, BANF1, ENSG00000196295, ATP6V1G2, RPL36P10, SIRT3, HEXA-AS1, TUT4, H2AZ1, RNF217-AS1
